# glutathione transmembrane import into vacuole

Organism: Candida albicans SC5314
Source: Gene Ontology annotations
Aspect: biological process
Evidence codes: IEA electronic annotation

The directed movement of glutathione into the vacuole across the vacuolar membrane.

Genes annotated directly (1):
- YCF1 (ATP-binding cassette glutathione S-conjugate transporter): acts upstream of or within, IEA

Identifier: GO:0071996
Synonyms: glutathione transport into vacuole
Parent terms: is a vacuolar transmembrane transport; is a glutathione transmembrane transport
